Transcription factor: ZNF320 (zinc finger protein 320)
Species: Homo sapiens
Database: ChEA3 tissue library, pancreas
Content: genes co-expressed with the factor in samples of this tissue

Co-expressed genes (300):
TRIM72, ZNF26, ZBTB25, PCDHB1, ZNF268, ZNF321P, PPARA, SFI1, GON4L, IBA57, ZNF765, RRN3P1, TRMT9B, ZNF518A, CICP27, CFAP251, ANKS4B, RP11-15G8.1, ACSF3, PDZD7, ZBTB20, TMEM105, MAPKBP1, STK31, AFMID,
ZSWIM1, ZDHHC15, LRIG2, PGBD4, AC156455.2, GAN, PPIAL4G, RBM22P2, CSF2RA, MARVELD3, CTD-3006G17.2, ZNF397, VPS53, RP1-296G17.3, GPLD1, INTS6, ZNF814, SLC36A2, ZNF662, SCAND2P, DNASE1, ZNF333, ABHD18, PCNX2, VRK3,
GK5, GPR35, EMP2, CNR2, AICDA, GPATCH2, LGI1, SUZ12P1, MS4A2, CNDP1, COL28A1, CHRNG, CCDC148, ZNF577, MIR9-1HG, TFAP4, ZBTB8A, LRRC37A, ACTR3C, NAV3, ZNF70, MS4A10, AC074141.3, RRN3P3, SCRG1,
ZNF611, RP11-358L22.2, GDPGP1, CYP1A2, WBP2NL, ZNF347, KB-1980E6.2, LRRC2, CTC-281F24.3, RBM17P4, RREB1, MKRN5P, FBXO48, HERC2P9, POU2F3, ERCC4, SLC60A1, TNRC6C, TMEM239, ALG14, CCNB3P1, TTC17, IGF1, EYS, ZBTB8B,
ZNF726, CIMIP5, SULT1A1, PATJ, CALN1, KCTD19, SLC25A16, ZNF99, ZNF587, KIAA1210, RPL21P135, SCYL3, MARVELD2, MYO3B, LDLRAD2, GSDMA, AKAP9, RP11-631M6.3, RPL32P3, ARIH1, USF1, RP1-34L19.1, ZNF785, CCR4, SZT2,
PEX26, RP11-21G15.1, RP5-994D16.11, TERB1, KAZN, SLC35A3, SYCP3, ZNF440, TRIM41, CFLAR, ZNF652, MTRNR2L4, MYADML, FAM110D, GABPB2, H2BC26, TLCD2, ANKUB1, ZNF280D, TBR1, RP11-188C12.2, SAG, ZNF506, SCAF11, SERAC1,
RP11-362F19.2, OR1AB1P, PAX1, OPRK1, NIFKP4, ZNF284, C4orf36, PXYLP1, TMPRSS11B, OR7E21P, SRGAP2B, NEK5, RHD, RP11-474L11.5, MIPOL1, TDRD12, ZNF83, CCT8P1, BTBD7P1, ARL17B, AC010886.2, GRM3, YIPF4, ZNF891, TBC1D8B,
BLOC1S6, CD3G, KLLN, LLNLF-187D8.1, RP11-451G4.2, AC002429.5, SLC60A2, AGBL2, DCUN1D3, LINC02210, RP4-673D20.6, ZNF665, DCLRE1C, CACNA1A, MPV17L, CDKL1, DPPA4, CTD-2521M24.4, BAZ2B, ZNF578, RPS2P45, HLA-DQA1, SALL3, CORIN, LMO3,
ERVFRD-1, MOBP, MARK2P8, AC083899.1, OPA3, FAM76A, HINFP, SLC35G3, CFAP44, RILPL1, ENTPD1, AC008686.1, ABC7-42418200C9.1, CA5B, PPP1R9A, SCUBE1, ZSCAN30, RP11-93O17.2, RP11-792A8.3, PPIL6, VWA5B1, RP11-531F16.3, CTC-479C5.12, ATG7, NPFFR1,
FFAR2, SDC3, RAD51AP1P1, RAD52, SLC16A10, RP11-354K4.1, BCORP1, RP11-503N18.5, ZNF66, ERBB4, SLC30A7, PDGFA, ANKS3, RP11-703I16.3, SEC14L3, PRKN, KIAA1328, TRIP11, MTHFD2P1, CELF5, CCDC144BP, SYCP1, EFR3B, STAR, KIAA0825,
AC091493.1, OTUD4P1, GPR82, MAS1, ODF2L, POM121L9P, PCBD2, RP3-499B10.3, CRB1, TNRC6B, BRD7P1, RP11-386I23.1, XIAP, CROCCP3, GCM1, EMX2, MEIOC, TPM4P1, PCDHGA8, RP11-473P24.2, KRTAP5-4, ZNF713, ZNF100, NRDE2, SLC13A4,
EXOSC6, MYOG, CTAGE12P, GPR85, RPL7AP69, CYCSP35, HOOK2, HTATSF1P1, RP11-638L3.4, NOPCHAP1, ZNF285, RP11-66N5.2, SLC5A5, RP11-159K7.1, OR2H2, SLC25A48, CD47, NDUFB4P2, UBTFL11, PRAMEF17, FBXO15, OR7E148P, LYPD4, RP11-532L16.1, RP11-350G24.2
